# circulation

Organism: Homo sapiens
Source: Harmonizome dataset GeneRIF Biological Term Annotations
Set type: biological term
Association: gene-biological term associations from literature-supported statements describing functions of genes
Measurement: association by literature curation

Genes (215):
SLC39A1, MIR499A, FCGR2A, FABP7, AHSG, MIF, APOL1, EFNB2, LYPLA1, NR1H3, PGF, GSTP1, CKM, HSPG2, F7, SCGB1A1, APOA2, ERVW-1, KLK4, LBP, FCGRT, IL1RN, PIK3CB, TNF, S100A8,
CHGA, YBX1, GAS6, GHRL, SERPINA1, NPPB, MIR208B, VCAM1, MYBPC3, GP1BA, ERBB2, PDGFA, HMOX1, HAMP, PTPRC, F3, S100A9, CD34, FLT1, ABCG1, IL15, VIP, F8, PTGS2, ITGA6,
FGF23, EGFR, VEGFA, CD163, MMP9, CCR7, VWF, S100A12, NME2, ATP7A, MMP1, CD209, TGFB3, B2M, HSPA5, A1BG, ABCA1, SLC30A1, COLEC12, MIR210, RB1, MIR155, ASGR2, TNNT2, GCNT1,
FOXP3, MIR21, DPP4, UTS2, LEP, AOC3, LGALS2, FABP4, SOD3, IGFBP2, EPHB4, ACE2, TFPI2, LHB, IGFBP3, IFNG, CLEC4M, APOE, ACE, LEPR, FGF21, LTBP1, MIR27B, KCNQ4, P2RY12,
NR1H4, CD44, ASGR1, APOC3, SELP, CXCL8, PROCR, IL1B, PKM, LYVE1, PENK, PTGIR, F5, CRP, PON1, LIF, VDAC2, IL2RA, ADM, ITGB1, NTS, ADIPOQ, SOAT1, KRT20, ADAM8,
HMGB1, F13B, IL6, CLDN4, TEK, EPCAM, INSR, TF, ADAM17, TTR, CCL2, SPP1, EREG, CD4, CTSS, PI3, CTTN, MLYCD, FABP6, SLC4A1, TGFBI, TGFB1, SERPINC1, APOH, CNSN,
INHBA, CRISP3, ADAMTS13, A2M, HP, ABCG2, CX3CR1, FOXF1, BCHE, STOM, KLK1, MIR103A1, TGFA, KRT18, NAMPT, MMP2, EPO, CD19, CSF1, SHBG, LGALS3, CCL18, FN1, ABCC6, NOS1,
IL17A, BSG, TNFRSF11B, CCN1, HGF, LGALS4, P2RY1, ADM2, RBP4, F13A1, MUC1, NEWENTRY, ITGB3, SYK, ADAM10, BAAT, IL31, PRKD1, IL22, NOS3, SMARCAL1, BCR, IGF1, SCTR, ITGAV,
MIR126, MTHFR, TLR4, IGFBP1, INHBB, IL13, INHA, IGF2, PROC, AXL, HEPH, PIN1, EDN1, MASP2, ANGPTL4
